# Clostridium difficile infection

Organism: Homo sapiens
Source: DisGeNET, all sources
Class: Disease or Syndrome

Score 0.1 to 0.3 (13):
CXCL8, NAP1L1, NAPSA, ACOT8, IKZF1, NCKAP1, CACNG4, TRMO, AZI2, NAA25, ANKRD27, TAB3, ARK2C

Score below 0.1, mostly text-mined (44):
MTFMT ACAD8 FYN SYNM ABR AGA ALAS2 ARSB ASIP ASPA ATP12A ATP4A C3 CDKN3 MAP3K8 G6PD GLUD1 GZMM IFNG IL4 CXCL10 LEPR MAX MIF CCL3
SLC9A3 TGFBI UGDH UBL4A XPR1 ATG5 H6PD SLC9A6 NT5C2 SUMF2 A1CF IL22 CRYL1 TSPYL2 ROPN1L IL33 CDAN1 ASPM COPD

UMLS: C0343386
